microRNA set: mir-1791
Species: Gallus gallus
Database: miEAA, miRBase Family precursor

microRNAs (1):
- gga-mir-1791
